Organism: Homo sapiens
Source: Harmonizome dataset GeneSigDB Published Gene Signatures
Set type: PubMedID
Association: gene-PubMedID associations by PubMedID of publication reporting gene signature
Measurement: association by data aggregation

Genes (19):
- PAICS (phosphoribosylaminoimidazole carboxylase and phosphoribosylaminoimidazolesuccinocarboxamide synthase)
- TGFB1I1 (transforming growth factor beta 1 induced transcript 1)
- ARF4 (ARF GTPase 4)
- SOS1 (SOS Ras/Rac guanine nucleotide exchange factor 1)
- CXCL10 (C-X-C motif chemokine ligand 10)
- CXCL11 (C-X-C motif chemokine ligand 11)
- CAVIN1 (caveolae associated protein 1)
- LAPTM4B (lysosomal protein transmembrane 4 beta)
- CDC42BPA (CDC42 binding protein kinase alpha)
- AQP1 (aquaporin 1 (Colton blood group))
- PSPH (phosphoserine phosphatase)
- SMS (spermine synthase)
- SLC38A1 (solute carrier family 38 member 1)
- PSMA2 (proteasome 20S subunit alpha 2)
- GGCT (gamma-glutamylcyclotransferase)
- CERS6 (ceramide synthase 6)
- PLAGL1 (PLAG1 like zinc finger 1)
- NUAK1 (NUAK family kinase 1)
- AK2 (adenylate kinase 2)

Set: 19225562-Table3b
Study: PMID:19225562
Link: http://genesigdb.org/genesigdb/signaturedetail.jsp?signatureId=19225562-Table3b
